tRNA (cytidine-N3)-methyltransferase activity
Aspergillus nidulans FGSC A4, Gene Ontology annotations

Catalysis of the reaction: a cytidine in tRNA + S-adenosyl-L-methionine = an N3-methylcytidine in tRNA + H+ + S-adenosyl-L-homocysteine.

Identifier: GO:0052735
Synonyms: S-adenosyl-L-methionine:tRNA (cytosine-3-)-methyltransferase activity; S-adenosyl-L-methionine:tRNA cytosine-3-methyltransferase activity; transfer ribonucleate cytosine 3-methyltransferase activity; tRNA (cytidine-3-)-methyltransferase activity; tRNA (cytosine 3)-methyltransferase activity; tRNA (cytosine-3-)-methyltransferase activity
Parent terms: is a tRNA (cytidine) methyltransferase activity
Aspect: molecular function
Evidence codes: IBA biological aspect of ancestor

Genes annotated directly (1):
- ANIA_02190 (tRNA(Thr) (cytosine(32)-N(3))-methyltransferase): enables, IBA
